Organism: Homo sapiens
Source: miEAA, GO Annotations indirect mature

microRNAs (485):
hsa-miR-6501-5p, hsa-miR-522-3p, hsa-miR-6873-3p, hsa-miR-4695-5p, hsa-miR-4715-3p, hsa-miR-6791-3p, hsa-miR-3689e, hsa-miR-1266-3p, hsa-miR-95-5p, hsa-miR-655-5p, hsa-miR-548f-3p, hsa-miR-449b-5p, hsa-miR-625-5p, hsa-miR-4670-3p, hsa-miR-573, hsa-miR-7157-3p, hsa-miR-372-5p, hsa-miR-195-5p, hsa-miR-1238-3p, hsa-miR-657, hsa-miR-30b-5p, hsa-miR-4521, hsa-miR-765, hsa-miR-6746-5p, hsa-miR-493-3p,
hsa-miR-4638-3p, hsa-miR-3163, hsa-miR-5011-5p, hsa-miR-371a-5p, hsa-miR-205-5p, hsa-miR-1207-5p, hsa-miR-519b-3p, hsa-miR-3646, hsa-miR-570-3p, hsa-miR-7113-3p, hsa-miR-1537-5p, hsa-miR-6893-5p, hsa-miR-4726-3p, hsa-miR-1199-5p, hsa-miR-4477a, hsa-miR-186-3p, hsa-miR-6794-5p, hsa-miR-495-5p, hsa-miR-484, hsa-miR-541-5p, hsa-miR-136-5p, hsa-miR-335-5p, hsa-miR-6721-5p, hsa-miR-510-3p, hsa-miR-7106-5p,
hsa-miR-513c-3p, hsa-miR-875-3p, hsa-miR-3184-5p, hsa-miR-4271, hsa-miR-34b-3p, hsa-miR-7157-5p, hsa-miR-4662a-3p, hsa-miR-142-3p, hsa-miR-1915-3p, hsa-miR-3606-3p, hsa-miR-486-3p, hsa-miR-6889-3p, hsa-miR-141-3p, hsa-miR-1292-3p, hsa-miR-208b-3p, hsa-miR-7156-3p, hsa-miR-25-3p, hsa-miR-466, hsa-miR-433-3p, hsa-miR-6859-5p, hsa-miR-4698, hsa-miR-4784, hsa-let-7a-5p, hsa-miR-665, hsa-miR-7854-3p,
hsa-miR-371b-5p, hsa-miR-3929, hsa-miR-3194-5p, hsa-miR-3177-5p, hsa-miR-4703-5p, hsa-miR-2355-3p, hsa-miR-33a-3p, hsa-miR-3064-3p, hsa-miR-320a-3p, hsa-miR-34a-3p, hsa-miR-4763-5p, hsa-miR-6737-3p, hsa-miR-4308, hsa-miR-128-3p, hsa-miR-6837-3p, hsa-miR-4641, hsa-miR-1229-3p, hsa-miR-615-3p, hsa-miR-4720-3p, hsa-miR-3201, hsa-miR-24-3p, hsa-miR-146b-3p, hsa-miR-3938, hsa-miR-423-3p, hsa-miR-93-3p,
hsa-let-7i-5p, hsa-miR-377-3p, hsa-miR-5008-3p, hsa-miR-924, hsa-miR-4446-3p, hsa-miR-6511a-3p, hsa-miR-6870-5p, hsa-miR-664b-3p, hsa-miR-612, hsa-miR-7109-5p, hsa-miR-4725-3p, hsa-miR-6499-3p, hsa-miR-6791-5p, hsa-miR-4287, hsa-miR-498-5p, hsa-miR-8084, hsa-miR-373-5p, hsa-miR-200c-3p, hsa-miR-5698, hsa-miR-4685-3p, hsa-miR-3942-5p, hsa-miR-4500, hsa-miR-23a-3p, hsa-miR-29a-3p, hsa-miR-6798-5p,
hsa-miR-374a-5p, hsa-miR-5189-5p, hsa-miR-550b-3p, hsa-miR-4789-3p, hsa-miR-3187-5p, hsa-miR-6756-3p, hsa-miR-224-3p, hsa-miR-3922-3p, hsa-miR-7162-3p, hsa-miR-6734-3p, hsa-miR-6799-3p, hsa-miR-6809-3p, hsa-miR-378a-3p, hsa-miR-548h-3p, hsa-miR-6784-3p, hsa-miR-607, hsa-miR-4711-3p, hsa-miR-548bb-3p, hsa-miR-3150b-3p, hsa-miR-513a-3p, hsa-miR-4778-5p, hsa-miR-4716-3p, hsa-miR-412-3p, hsa-miR-582-5p, hsa-miR-6124,
hsa-miR-382-3p, hsa-miR-125b-5p, hsa-miR-107, hsa-miR-3125, hsa-miR-3123, hsa-miR-6868-3p, hsa-miR-3960, hsa-miR-6817-3p, hsa-miR-134-3p, hsa-miR-579-3p, hsa-miR-8485, hsa-miR-513a-5p, hsa-miR-1285-3p, hsa-miR-3613-3p, hsa-miR-4773, hsa-miR-20b-3p, hsa-miR-922, hsa-miR-548c-3p, hsa-miR-3677-5p, hsa-miR-192-3p, hsa-miR-6766-3p, hsa-miR-593-5p, hsa-miR-3619-5p, hsa-miR-18a-3p, hsa-miR-335-3p,
hsa-miR-4432, hsa-miR-194-5p, hsa-miR-4741, hsa-miR-7976, hsa-miR-3714, hsa-miR-138-5p, hsa-miR-3617-3p, hsa-miR-7155-3p, hsa-miR-6771-5p, hsa-miR-4789-5p, hsa-miR-935, hsa-miR-519c-3p, hsa-miR-4723-3p, hsa-miR-181b-5p, hsa-miR-7160-5p, hsa-miR-6862-3p, hsa-miR-6780a-3p, hsa-miR-519e-5p, hsa-miR-410-3p, hsa-miR-92b-3p, hsa-miR-4644, hsa-miR-520a-5p, hsa-miR-877-5p, hsa-miR-6751-3p, hsa-miR-190a-3p,
hsa-miR-6836-3p, hsa-miR-6842-3p, hsa-miR-6823-3p, hsa-miR-23c, hsa-miR-4731-3p, hsa-miR-3148, hsa-miR-3612, hsa-miR-497-5p, hsa-miR-1237-3p, hsa-miR-6843-3p, hsa-miR-7111-5p, hsa-miR-3614-5p, hsa-miR-7-2-3p, hsa-miR-4769-3p, hsa-miR-4303, hsa-miR-4296, hsa-miR-5047, hsa-miR-6752-3p, hsa-miR-6722-3p, hsa-miR-1248, hsa-miR-1827, hsa-miR-3912-5p, hsa-miR-181d-5p, hsa-miR-1301-3p, hsa-miR-515-5p,
hsa-miR-3136-3p, hsa-miR-6715a-3p, hsa-miR-150-5p, hsa-miR-3173-5p, hsa-miR-363-3p, hsa-miR-6500-3p, hsa-miR-6732-5p, hsa-miR-503-5p, hsa-miR-1910-3p, hsa-miR-6780b-5p, hsa-miR-548z, hsa-miR-6838-5p, hsa-miR-3692-3p, hsa-miR-101-3p, hsa-miR-8072, hsa-miR-6847-3p, hsa-miR-200b-3p, hsa-miR-6881-3p, hsa-miR-29c-5p, hsa-miR-6826-3p, hsa-miR-3908, hsa-miR-15a-5p, hsa-miR-34a-5p, hsa-miR-5787, hsa-miR-5194,
hsa-miR-4310, hsa-miR-26a-5p, hsa-miR-423-5p, hsa-miR-99a-5p, hsa-miR-3183, hsa-miR-1183, hsa-miR-4291, hsa-miR-4289, hsa-miR-7107-5p, hsa-miR-4646-3p, hsa-miR-6848-3p, hsa-miR-6511b-3p, hsa-miR-548a-3p, hsa-miR-4282, hsa-miR-429, hsa-miR-548az-3p, hsa-miR-3689b-5p, hsa-miR-6754-3p, hsa-miR-2114-3p, hsa-miR-4795-5p, hsa-miR-4279, hsa-miR-940, hsa-miR-6735-3p, hsa-miR-6764-5p, hsa-miR-30d-5p,
hsa-miR-181a-5p, hsa-miR-4292, hsa-miR-5011-3p, hsa-miR-519a-3p, hsa-miR-367-3p, hsa-miR-4478, hsa-miR-4428, hsa-miR-4257, hsa-let-7e-5p, hsa-miR-6805-5p, hsa-miR-4319, hsa-miR-8081, hsa-miR-1234-3p, hsa-miR-7111-3p, hsa-miR-3652, hsa-let-7c-3p, hsa-miR-378f, hsa-miR-6849-3p, hsa-miR-3174, hsa-miR-6860, hsa-miR-3189-3p, hsa-miR-4736, hsa-miR-3616-5p, hsa-miR-6817-5p, hsa-miR-193a-3p,
hsa-miR-342-3p, hsa-miR-130a-5p, hsa-miR-27a-3p, hsa-miR-449a, hsa-miR-203a-3p, hsa-miR-4675, hsa-miR-34c-5p, hsa-miR-4716-5p, hsa-miR-193b-3p, hsa-miR-548an, hsa-let-7c-5p, hsa-let-7b-5p, hsa-miR-508-3p, hsa-miR-2277-3p, hsa-miR-5196-5p, hsa-miR-6832-3p, hsa-miR-4533, hsa-miR-3925-5p, hsa-miR-16-5p, hsa-miR-561-3p, hsa-miR-635, hsa-miR-6829-3p, hsa-miR-548ar-3p, hsa-miR-424-5p, hsa-miR-185-5p,
hsa-miR-6884-5p, hsa-miR-330-3p, hsa-miR-2467-3p, hsa-miR-27b-3p, hsa-miR-499a-5p, hsa-miR-378h, hsa-miR-4496, hsa-miR-4306, hsa-miR-3667-3p, hsa-miR-550a-5p, hsa-miR-30a-5p, hsa-miR-7-1-3p, hsa-miR-155-5p, hsa-miR-4782-3p, hsa-miR-4768-3p, hsa-miR-422a, hsa-miR-4804-3p, hsa-miR-4430, hsa-miR-5587-5p, hsa-miR-208a-3p, hsa-miR-375-3p, hsa-miR-6825-5p, hsa-miR-491-3p, hsa-miR-5696, hsa-miR-378d,
hsa-miR-548g-3p, hsa-miR-5589-3p, hsa-miR-4505, hsa-miR-4265, hsa-let-7d-3p, hsa-miR-92a-3p, hsa-miR-6774-5p, hsa-miR-525-5p, hsa-miR-32-3p, hsa-miR-6877-3p, hsa-miR-6778-3p, hsa-miR-6840-3p, hsa-miR-30e-5p, hsa-miR-3916, hsa-miR-7110-3p, hsa-miR-378b, hsa-miR-122b-5p, hsa-miR-548d-3p, hsa-miR-1252-3p, hsa-miR-122b-3p, hsa-miR-181c-5p, hsa-miR-548e-5p, hsa-miR-30c-5p, hsa-miR-15b-5p, hsa-miR-218-5p,
hsa-miR-937-5p, hsa-miR-3689f, hsa-miR-6819-3p, hsa-miR-874-3p, hsa-miR-377-5p, hsa-miR-4261, hsa-miR-2861, hsa-miR-627-5p, hsa-miR-487a-3p, hsa-miR-124-3p, hsa-miR-6858-3p, hsa-miR-489-3p, hsa-miR-4768-5p, hsa-let-7g-5p, hsa-miR-1304-5p, hsa-miR-616-5p, hsa-miR-4537, hsa-miR-192-5p, hsa-miR-331-5p, hsa-miR-378c, hsa-miR-378e, hsa-miR-21-3p, hsa-miR-219a-5p, hsa-miR-4302, hsa-miR-4649-3p,
hsa-miR-650, hsa-miR-4635, hsa-miR-183-5p, hsa-miR-921, hsa-miR-4643, hsa-miR-4467, hsa-miR-122-3p, hsa-miR-103a-3p, hsa-miR-200a-3p, hsa-miR-4727-5p, hsa-miR-6833-3p, hsa-miR-4801, hsa-miR-4328, hsa-miR-4766-3p, hsa-miR-4723-5p, hsa-miR-409-3p, hsa-miR-6738-5p, hsa-miR-3176, hsa-miR-99b-5p, hsa-miR-3127-3p, hsa-miR-23b-3p, hsa-miR-21-5p, hsa-miR-6835-3p, hsa-miR-186-5p, hsa-miR-3611,
hsa-miR-4763-3p, hsa-miR-6808-5p, hsa-miR-26b-5p, hsa-miR-7114-5p, hsa-miR-4747-5p, hsa-miR-4685-5p, hsa-miR-4719, hsa-miR-761, hsa-miR-378i, hsa-miR-32-5p, hsa-miR-4633-5p, hsa-miR-9-5p, hsa-miR-548au-3p, hsa-miR-4753-3p, hsa-miR-3689a-5p, hsa-miR-3180-5p, hsa-miR-214-3p, hsa-miR-3688-5p, hsa-miR-1236-3p, hsa-miR-5192, hsa-miR-6837-5p, hsa-miR-1909-3p, hsa-miR-4252, hsa-miR-6777-3p, hsa-miR-4458,
hsa-miR-1267, hsa-miR-6509-5p, hsa-miR-145-5p, hsa-miR-7152-5p, hsa-miR-548q, hsa-miR-196a-5p, hsa-let-7d-5p, hsa-miR-374b-3p, hsa-miR-8087, hsa-miR-210-3p, hsa-miR-2681-5p, hsa-miR-3978, hsa-miR-548ac, hsa-miR-1914-3p, hsa-miR-487b-3p, hsa-miR-4791, hsa-miR-4322, hsa-miR-3662, hsa-miR-4278, hsa-let-7f-5p, hsa-miR-548e-3p, hsa-miR-485-5p, hsa-miR-203a-5p, hsa-miR-6515-3p, hsa-miR-4722-5p,
hsa-miR-6734-5p, hsa-miR-6757-3p, hsa-miR-98-5p, hsa-miR-3919, hsa-miR-6511a-5p, hsa-miR-6747-3p, hsa-miR-4445-5p, hsa-miR-636, hsa-miR-1277-5p, hsa-miR-202-3p

microRNA set: mRNA regulatory element binding translation repressor activity (GO:0000900)
